Organism: Saccharomyces cerevisiae S288C
Source: Saccharomyces Genome Database phenotype annotations

Genes whose perturbation gives this phenotype (2):
- CCH1 (calcium channel protein CCH1): null, classical genetics PMID:16223494
- MID1 (Mid1p): null, classical genetics PMID:16223494

Phenotype: resistance to chemicals: decreased (iron(2+))
Parent terms: is a resistance to chemicals: decreased
